# PMC10307746-12672 2023 738 MOESM12 ESM.docx-0-Supplementary Table S3 The Top 100 MTF1-correlated Genes That Obtained From The GEPIA2 0 Database MTF1

Organism: Homo sapiens
Source: Enrichr library Rummagene transcription factors
Set type: gene sets mined from supplementary tables of open-access papers
Resource: https://rummagene.com/

Genes (98):
- AGO1 (argonaute RISC component 1)
- ANKRD13C (ankyrin repeat domain 13C)
- ANKRD17 (ankyrin repeat domain 17)
- AP1G1 (adaptor related protein complex 1 subunit gamma 1)
- AP4E1 (adaptor related protein complex 4 subunit epsilon 1)
- ARID1A (AT-rich interaction domain 1A)
- ASH1L (ASH1 like histone lysine methyltransferase)
- ASXL2 (ASXL transcriptional regulator 2)
- BAZ2A (bromodomain adjacent to zinc finger domain 2A)
- BCLAF1 (BCL2 associated transcription factor 1)
- CACUL1 (CDK2 associated cullin domain 1)
- CCNT1 (cyclin T1)
- CELF1 (CUGBP Elav-like family member 1)
- CEP350 (centrosomal protein 350)
- CREB1 (cAMP responsive element binding protein 1)
- CREBBP (CREB binding lysine acetyltransferase)
- CSNK1G1 (casein kinase 1 gamma 1)
- CTDSPL2 (CTD small phosphatase like 2)
- DDX3X (DEAD-box helicase 3 X-linked)
- DDX46 (DEAD-box helicase 46)
- DDX6 (DEAD-box helicase 6)
- DENND6A (DENN domain containing 6A)
- DICER1 (dicer 1, ribonuclease III)
- DYRK1A (dual specificity tyrosine phosphorylation regulated kinase 1A)
- EFCAB14 (EF-hand calcium binding domain 14)
- EP300 (EP300 lysine acetyltransferase)
- FBXW2 (F-box and WD repeat domain containing 2)
- GAPVD1 (GTPase activating protein and VPS9 domains 1)
- GMEB1 (glucocorticoid modulatory element binding protein 1)
- GPATCH8 (G-patch domain containing 8)
- HAPSTR1 (HUWE1 associated protein modifying stress responses)
- HIF1AN (hypoxia inducible factor 1 subunit alpha inhibitor)
- HIPK1 (homeodomain interacting protein kinase 1)
- HP1BP3 (heterochromatin protein 1 binding protein 3)
- INPP5B (inositol polyphosphate-5-phosphatase B)
- IREB2 (iron responsive element binding protein 2)
- KDM4A (lysine demethylase 4A)
- KDM5A (lysine demethylase 5A)
- KPNA6 (karyopherin subunit alpha 6)
- LATS1 (large tumor suppressor kinase 1)
- LTN1 (listerin E3 ubiquitin protein ligase 1)
- MAP3K2 (mitogen-activated protein kinase kinase kinase 2)
- MCM9 (minichromosome maintenance 9 homologous recombination repair factor)
- MIER1 (MIER1 transcriptional regulator)
- MORC3 (MORC family CW-type zinc finger 3)
- NAA15 (N-alpha-acetyltransferase 15, NatA auxiliary subunit)
- NSD1 (nuclear receptor binding SET domain protein 1)
- NUP50 (nucleoporin 50)
- OTUD4 (OTU deubiquitinase 4)
- PDCD6IP (programmed cell death 6 interacting protein)
- PDS5A (PDS5 cohesin associated factor A)
- PKN2 (protein kinase N2)
- PRDM10 (PR/SET domain 10)
- PUM1 (pumilio RNA binding family member 1)
- RBM12 (RNA binding motif protein 12)
- RBM12B (RNA binding motif protein 12B)
- RBM27 (RNA binding motif protein 27)
- RC3H2 (ring finger and CCCH-type domains 2)
- RLF (RLF zinc finger)
- RLIM (ring finger protein, LIM domain interacting)
- RNF111 (ring finger protein 111)
- SBNO1 (strawberry notch homolog 1)
- SCAF11 (SR-related CTD associated factor 11)
- SCYL2 (SCY1 like pseudokinase 2)
- SF3A3 (splicing factor 3a subunit 3)
- SNIP1 (Smad nuclear interacting protein 1)
- SP1 (Sp1 transcription factor)
- SP3 (Sp3 transcription factor)
- SRCAP (Snf2 related CREBBP activator protein)
- STRN (striatin)
- SYNCRIP (synaptotagmin binding cytoplasmic RNA interacting protein)
- TAF1 (TATA-box binding protein associated factor 1)
- TAF1L (TATA-box binding protein associated factor 1 like)
- TET3 (tet methylcytosine dioxygenase 3)
- THRAP3 (thyroid hormone receptor associated protein 3)
- TMOD3 (tropomodulin 3)
- TNKS2 (tankyrase 2)
- TRAPPC10 (trafficking protein particle complex subunit 10)
- TRIP11 (thyroid hormone receptor interactor 11)
- TRIP12 (thyroid hormone receptor interactor 12)
- UBE4A (ubiquitination factor E4A)
- UBN1 (ubinuclein 1)
- USP24 (ubiquitin specific peptidase 24)
- USP37 (ubiquitin specific peptidase 37)
- UTP11 (UTP11 small subunit processome component)
- WAC (WW domain containing adaptor with coiled-coil)
- WASF2 (WASP family member 2)
- WNK1 (WNK lysine deficient protein kinase 1)
- ZBTB11 (zinc finger and BTB domain containing 11)
- ZFP91 (ZFP91 zinc finger protein, atypical E3 ubiquitin ligase)
- ZMYM4 (zinc finger MYM-type containing 4)
- ZNF148 (zinc finger protein 148)
- ZNF266 (zinc finger protein 266)
- ZNF561 (zinc finger protein 561)
- ZNF562 (zinc finger protein 562)
- ZNF592 (zinc finger protein 592)
- ZSCAN20 (zinc finger and SCAN domain containing 20)
- ZSCAN29 (zinc finger and SCAN domain containing 29)

Study: PMC10307746
